Organism: Sus scrofa
Source: Gene Ontology annotations
Aspect: molecular function
Evidence codes: IEA electronic annotation

Genes annotated directly (1):
- SLC16A10 (solute carrier family 16 member 10): enables, IEA

Further genes annotated to more specific terms (5):
- SLC38A3 (solute carrier family 38 member 3)
- SLC36A4 (solute carrier family 36 member 4)
- SLC15A4 (solute carrier family 15 member 4)
- SLC38A5 (solute carrier family 38 member 5)
- SLC66A1 (solute carrier family 66 member 1)

GO term: aromatic amino acid transmembrane transporter activity
Enables the transfer of aromatic amino acids from one side of a membrane to the other. Aromatic amino acids have an aromatic ring.
Identifier: GO:0015173
Parent terms: is a carboxylic acid transmembrane transporter activity
Child terms with annotated genes: L-histidine transmembrane transporter activity (4); L-tyrosine transmembrane transporter activity (1); L-phenylalanine transmembrane transporter activity (1); L-tryptophan transmembrane transporter activity (2)
